Organism: Rattus norvegicus
Source: Rat Genome Database, Mammalian Phenotype annotations

Genes whose perturbation gives this phenotype (6):
- Tbc1d4 (TBC1 domain family, member 4): PMID:32053588; PMID:31034517
- Abcc8 (ATP binding cassette subfamily C member 8): PMID:30616503
- Pparg (peroxisome proliferator-activated receptor gamma): PMID:27381370
- Ldlr (low density lipoprotein receptor): PMID:28469073
- Lepr (leptin receptor): PMID:27225180; PMID:27465994
- Wfs1 (wolframin ER transmembrane glycoprotein): PMID:28860598

Phenotype: impaired glucose tolerance
less than the normal response to oral consumption or intravenous injection of specified amounts of glucose and indicative of insulin resistance; measured by determining whole blood or plasma sugar level in a fasting state before and after taking glucose at specified intervals
Identifier: MP:0005293
Synonyms: poor glucose tolerance; reduced glucose tolerance
Parent terms: is a abnormal glucose tolerance
